# Effector CD8+ T cell, Blood

Organism: Homo sapiens
Source: CellMarker 2.0
Tissue: Blood
Condition: normal

Marker genes (8):
- CD3: experiment (PMID 30885223)
- CD45RA: experiment (PMID 30885223)
- CD8A (CD8 subunit alpha): reported as CD8; experiment (PMID 30885223)
- CX3CR1 (C-X3-C motif chemokine receptor 1): experiment (PMID 34128959)
- GPR183 (G protein-coupled receptor 183): experiment (PMID 34899693)
- GZMB (granzyme B): experiment (PMID 34128959)
- PRF1 (perforin 1): experiment (PMID 34128959)
- S100A4 (S100 calcium binding protein A4): experiment (PMID 34899693)

Cell Ontology: CL:0001050
Papers: Expansion and activation of distinct central memory T lymphocyte subsets in complex regional pain syndrome. Journal of neuroinflammation 2019 (PMID 30885223) | Multi-omic profiling reveals widespread dysregulation of innate immunity and hematopoiesis in COVID-19. The Journal of experimental medicine 2021 (PMID 34128959) | Single-Cell Immunogenomic Approach Identified SARS-CoV-2 Protective Immune Signatures in Asymptomatic Direct Contacts of COVID-19 Cases. Frontiers in immunology 2021 (PMID 34899693)
